GO term: negative regulation of establishment of RNA localization to telomere
Species: Homo sapiens
Database: Gene Ontology annotations
Description: Any process that stops, prevents or reduces the frequency, rate or extent of establishment of RNA localization to telomere.
Identifier: GO:1904911
Synonyms: down regulation of establishment of RNA localisation to telomere; down regulation of establishment of RNA localization to telomere; down-regulation of establishment of RNA localisation to telomere; down-regulation of establishment of RNA localization to telomere; downregulation of establishment of RNA localisation to telomere; downregulation of establishment of RNA localization to telomere
Parent terms: is a negative regulation of biological process; is a regulation of establishment of RNA localization to telomere
Regulates: negatively regulates establishment of RNA localization to telomere
Aspect: biological process
Evidence codes: IMP mutant phenotype

Genes annotated directly (1):
- TERF1 (telomeric repeat binding factor 1): involved in, IMP (happens during G2/M transition of mitotic cell cycle; has input RNAcentral:URS00004A7003_9606) PMID:26586433
